# adrenal carcinoma

Organism: Mus musculus
Source: Alliance of Genome Resources disease annotations
Evidence codes: IEA electronic annotation

An adrenal cancer that is located in the cortex (steroid hormone-producing tissue) of the adrenal gland and that has material basis in abnormally proliferating cells derives from epithelial cells.

Associated genes (1):
- Ptn (pleiotrophin): implicated via orthology, IEA based on PTN (Hsa)

Identifier: DOID:3950
Synonyms: carcinoma of the adrenal gland
Parent terms: is a carcinoma; is a adrenal gland cancer
